Organism: Homo sapiens
Source: Harmonizome dataset CTD Gene-Disease Associations
Set type: disease
Association: gene-disease associations by manual literature curation
Measurement: association by literature curation

Genes (1194):
IFNA2 TNF CYP3A4 CASP3 BAX IL6 ABCB1 BCL2 IL1B CCL2 CAT FOS VEGFA MAPK1 MAPK3 CXCL8 CYP2C9 AGT CASP8 CYP2D6 PTGS2 BCL2L1 JUN VCAM1 GSTP1
RELA IFNG ICAM1 MPO AKT1 TP53 CYP1A2 DDIT3 NOS2 SOD2 IL10 HMOX1 CASP9 PRL ABCB11 MMP9 ALB MYC SLC22A2 PARP1 IL1A CDKN1A NFKBIA TGFB1 EGR1
NFKB1 SERPINE1 NR3C1 GSK3B MMP2 IL4 UGT1A1 CYP1A1 F2 ABCC3 SLC22A1 FGF2 THBS1 FAS IL2 CXCL1 CDK2 ABCC2 IGF1 MAPK8 BDNF GFAP GADD45A NR1I2 ABCC4
F3 PPARG NOS3 EDN1 ALDH1A1 DUSP1 CASP7 TAC1 S100A9 NPY PLAT BAK1 CYP2C19 CCND1 COL1A1 SLC22A7 ATF3 SLC22A6 STAT3 COL3A1 CES2 FASLG LEP RB1 S100A8
TIMP1 GSTM1 MAPK14 NQO1 PCNA NFE2L2 BID HSPA5 APOE MAPK9 SOD1 CCL3 OPRM1 CLU NOS1 RGS4 CYCS BNIP3 CCND2 BIRC5 ARC ABCG2 UGT1A8 FASN HSPA1A
EGFR CDKN1B NGF CREB1 INS UCP2 ABCC1 INHBE RRM2 CCNB1 SLC22A8 CTSL CYP2C8 TGFB2 LOX DRD1 MYH7 REN MCL1 SPP1 CEBPB CNR1 NUPR1 CYP2E1 TUBA4A
ADIPOQ OPRK1 BTG1 CALCA PRKCA PRKCE ID2 LPL TNFSF10 MAP2K1 MKI67 LHB CD44 POMC HSPA8 TIMP2 MMP1 MMP3 CTSD TFAP2A HTRA1 BCL2L11 PTGS1 FOSL2 EGF
CFLAR TNFRSF10B CCNA2 CTNNB1 PRKCD TAGLN NPPA CXCL2 EDNRB AVP SREBF1 APP HSPD1 SNCA E2F1 MAPT RGS2 PLA2G4A GPX1 COL18A1 SELL UGT1A10 PDE4B FSHB POR
PENK GAD1 CCL5 CXCL10 FCGR2B PTK2 BBC3 IGF1R SRM JUNB CYP1B1 TOP2A GDF15 NPPB CYP2B6 TLR4 MBP DRD2 CCND3 CDC25A FOSB FN1 CHEK2 BMP4 KCNH2
CEBPA NR4A1 DHFR EIF4EBP1 CX3CL1 SELE SPARC CRYAB SGK1 GSR JUND TH SRGN HSPB1 CDK1 SERPINB2 MGMT ARG1 ATP2A2 GPT CASP6 PRKCB STMN1 CCN2 CKB
CREM CD36 G0S2 FOXO1 H2AX ATF2 G6PD BAD FOSL1 INA HDC NR1I3 SCD ACKR3 GJA1 NRP1 MSMO1 GCLC GAL ABCC6 VIM HPGD CYP3A5 IRS1 PECAM1
KRT8 INHBA HTR3A HMGB1 SLC2A3 XIAP PPP1R15A HMGCS2 SLC2A4 GPNMB PLG DPYSL3 HSPA1B BRCA1 GEM DKK1 PTK2B IGFBP3 ME1 KDR MAOA STAT6 VDR FDFT1 CDK4
COL11A1 TNNI3 HOMER1 TFPI MARCKS TNFRSF1A GSTT1 DCN RBL1 SELP PF4 ATF5 CTSB LCN2 PPARA ACTA2 ATF4 CALR CPT1A UGT1A6 UGT2B7 SERPINA1 MYH6 INHA CDK5
ATP1A1 UGT1A3 DDIT4 ENC1 PCDH7 IL5 ACE OPRD1 SPON1 ITGA5 GCLM HIF1A KLF4 HMGB2 NREP PER1 KNG1 AIFM1 ACHE RAMP1 IL12B PDGFRA HRAS CASP1 TPD52
ITPR1 GH1 ASNS NAMPT PLAU VWF PROC CRH ADAM19 EPCAM TUBB EIF2AK3 OSBPL10 ANXA4 MAP1B ODC1 MMP14 ADRB2 UCP1 DEPP1 LMCD1 TMEM97 VEGFC COMT ABCA1
ITGB5 AIF1L CDH1 KCTD12 CHGA ABCB4 TXN UBE2I PPP1R1B AK5 SRC MMP13 COL4A1 PRDX2 LCK POSTN XBP1 CCNE1 CYP19A1 GAMT CRP ERBB2 SLC22A9 GUSB SLC2A1
VIP PPARD BTG2 HMGCS1 CHEK1 UCHL1 SLC22A3 PDYN CDKN2C MT-CO1 HBEGF JAK1 GAP43 PARK7 ATM GAPDH BCAT1 TF UGT1A7 APOA1 SULT1A1 GRIN1 FSCN1 SFXN1 GZMA
TIMP3 RAD51 SLC22A5 TNC UNG DSC2 AKR1C3 FHL1 RPS6KB1 ERBB4 IGFBP2 DIABLO CIRBP LAMC2 VCAN SEPTIN4 HSP90AA1 FADS2 S100A4 CDCA7 SLC5A3 NDRG2 CYBB ALDH2 ENPP2
CP TGFA POU5F1 HELLS GSN SLC1A2 STAT5B SERINC3 DUSP6 TSC22D3 SLC27A2 CCNG1 LAMB1 MAP2K2 BIRC2 THNSL2 SLC6A3 PIR KPNA2 PRC1 PGRMC1 IFRD1 NOX4 CITED2 STAR
SCG2 MDM2 COX5A ISYNA1 SLCO2A1 PXN UGT2B17 CCNB2 SST CD74 UGT1A9 EPOR ENPP1 PIGA GPX4 EIF2A CBR1 GSTA1 MTOR NDUFS8 AURKB GRIN2B STIP1 LDLR FGFR1
SMAD7 PFKFB3 GRIA1 TK1 CASP4 NFATC4 PTGIS NGFR PDIA3 FKBP5 KLHL28 GDPD3 MME C1S CCKBR NR2F1 SLC18A2 CXCR4 HAL TAGLN3 GUCY1B1 SERPINC1 ABL1 SLC20A1 EGR2
IGFBP5 TJP1 GDNF WIPI1 CSTA TRAF5 PLP1 HINT1 ST3GAL6 HGF PDGFA GSTT2 LDHB GATA3 MCAM COX6A1 NUDT4 PLTP ELN GNAI2 SERPINH1 CDK6 PON1 CASP2 CAMK2A
PSAP TNFSF9 CDC42 BACE1 ADD3 AMFR SCARB1 CD14 LTF TFPI2 DUSP10 HSD17B4 DPP4 STAT1 CSF2 DBH NOL3 FST SLCO4C1 GLUL ACO2 MAOB CA2 TPI1 TFRC
ATP5F1E COL1A2 PHB1 VLDLR DHCR24 HTR2A EPO CXCL12 ECHS1 ARHGDIA ANXA3 CXCL5 HPCAL1 KRT18 CYBA ADRB1 PGAM1 AHR SH3YL1 CPSF6 EFNB3 PPBP YWHAE PPIA APOB
REL TRH GADD45B CA12 FABP1 NTRK2 ARPP21 MAP1A SDC2 LPIN1 SLC7A11 BHLHE40 ADORA2A TYMS HPRT1 APOA4 PLIN2 F7 IER3 DRD3 ALDOA RORA SPSB1 POU2F1 MGP
TXNIP CSF3 SRXN1 TAP1 PPP3CA RACGAP1 LSS NPY1R OTC ETFB MT-CO2 ACSL6 PLLP TK2 UBE2C RBL2 PLEKHG1 GABRG2 FDPS HRK SUCLG1 TYMP INSIG1 GPX3 PCSK2
PATJ UQCR11 DNASE1 GASK1B PHF11 CFD FBN1 HTR1B GLDC KRT7 CDH2 RRAS2 CDKN1C HSP90B1 DNAJB1 FMO1 IGSF1 TRIM22 GPRC5C NEDD9 UBC HMMR NEFM OXT PRLR
TUBB3 FOXQ1 GAST SORL1 PTN F8 HPSE CCNE2 RGS17 SATB1 UGCG PDIA4 GNAS PHYH NOCT PVALB GAS1 LMNB1 NME1 PRKCZ CBLN1 TPD52L1 IVNS1ABP GRIK2 CD83
BNIP3L MAP3K1 HERPUD1 IL12A NTF3 KLF5 ADAMTS1 FYN CFTR CDH11 OLFML3 CALD1 ADCYAP1 IL1R1 EPHX1 KIF3A KCNK2 TBC1D4 AKT2 SP1 IGFBP7 ANKRD1 ATP1A2 IL18 GADD45G
TMPO ASIC2 USP2 AMIGO2 MATN2 PIK3C2A TBX21 GAS6 EZR HAVCR1 MT1G CHST8 FLNB PKNOX2 PIK3R1 GPM6A NR1D1 XDH PSMB3 SERPINA3 LUM NINJ1 PDGFRB CALM1 SAT1
PTH CEBPD CPN1 CALB1 COL5A2 KYNU GRIA2 ACTG2 POLA1 GSTO1 FGFR3 AGTR1 NUSAP1 HADH PDGFB TGFBR2 NEU2 EARS2 HTR2C S100B NCOA3 GRM5 APCS SERPING1 KCNJ6
MAPK7 SERPINB1 TNFAIP3 PSD3 FAM107A MAP2K6 CAMK2B AKR1C1 ALDH3A1 NR3C2 CYP51A1 DDR2 NEXN MBNL1 OGDH ASAH1 HAS2 PPARGC1A ATP5F1B TNFRSF11B APAF1 MAP2K4 SLC6A6 HNRNPAB CARHSP1
ANXA2 MYL1 EPHX2 ARNT ID3 RND1 AXL CD47 PPP2CA TEX261 LDB2 SYT7 TRIM36 KIF20A RAC1 PTPN3 PLXNA2 COX17 PSMA6 ESM1 RELN GRIA3 S1PR1 CDKN3 ALAS2
ANXA5 PLK1 RUNX1 ACACA THRSP GHR COL6A1 APOD ERP29 THY1 MUC1 FUBP1 UBE2D2 ACTR3 CD151 PRR16 NEFL AR ATP7A ACACB LYN MT1A FGF9 CYP24A1 EHHADH
BSCL2 GNG11 CDH3 PPM1B MAP3K8 HDAC1 SLC6A4 TSHB HNF4A DNMT1 ANGPTL4 CCN1 SEPTIN8 RBM17 SERTAD4 PRRG4 ELOVL6 DMAC2L ATP5F1D DBP LMO7 NPR1 ARHGEF7 PCOLCE BIK
KCNK1 PDCD5 ATP2A1 GFRA2 IGF2 ESR1 BIRC3 SELENOP ECI1 CDC6 VGF PPAT CREG1 ATP5PD PPP1CA AFP C2CD2 CRTAP EGR3 CDO1 MAPRE3 OCLN ARG2 EMP2 CLIC1
LAMP3 CCPG1 PRDX6 LGALS1 SDC1 PTX3 HDAC9 SLC37A1 SNRNP25 OPRL1 STRIP2 UGT1A4 SDS HNRNPU IFI44 BIN1 AK3 SLC10A4 CAPRIN1 FAAH THRA GSTA2 AURKA BRAF GRIN2A
NES RPSA SOCS3 DSP NLRP3 E2F3 HSPB6 NRF1 SLC29A1 SPTBN1 FOLR1 E2F8 LCAT GLS PLCD4 TSPAN13 MND1 HCLS1 HNRNPH3 ALPK2 INSR AREG HMGCR AOX1 SFPQ
YWHAH SYNE1 MAP4K4 FBLN5 CMBL CDK7 RHOB IKBKB DBI BMP7 ADA GATA4 NRG1 BGLAP TTR FANCL CRISPLD2 BUB3 HPN METRN PBX1 H2BC21 CDA ELAVL1 SLC25A1
NAA38 ALAS1 ENO1 CASP12 NR4A2 CYP11A1 AKR1C2 COL4A2 CCNL1 HIGD1A CHAC1 EPRS1 CLPX GNG2 EIF1AX PCBP1 IGFBP1 SDC4 EFNA1 SOD3 GRB14 ARL6IP5 MAP3K6 NAT2 GPR83
LIPC GABRB2 SLITRK5 SQLE BOK SLC23A2 ACTB GPAT3 NME2 DAPK2 HSPB3 KANK1 BMP2K SGCB RUVBL2 SUV39H1 DEPTOR RERG MAP2 SLC19A1 ASS1 TACR1 NTS PDK4 ADORA1
CAV1 C3 RAD50 PCK2 DCXR ANP32A TP53INP1 LAMC1 NR0B2 BGN KLK6 PPP5C PABPN1 RXRG SPHK1 STC2 PTGER4 KCND3 ART3 UBE2J1 ECI2 SOCS5 ADORA3 GFRA1 EIF4A1
IRF9 EDNRA TAFA5 SH3GL1 PDIA6 CCK CAPN2 TMSB4X PTHLH CD55 ACOX2 TPM3 GJB2 ABCC5 CAMK4 ERBB3 RGS8 PRTN3 SLC32A1 GRIK5 GPRC5B RASSF2 RFTN1 ACP1 CDS1
GRM1 AK1 ANGPT2 IFIT2 TIA1 IL33R TGFBI GJA5 ITGB7 NDUFA13 RASGRF1 CYP7A1 FLI1 MLLT3 FAIM HSD11B1 ENTPD3 TMEM125 SLC4A8 CTNNBIP1 CTSH KIFC1 GLO1 DRD4 PLSCR1
GAD2 BACH1 PA2G4 MDK ACO1 FGF1 SIGMAR1 MYLK TGFBR1 TNFSF11 GABRA1 CLDN1 LGALS3BP TRAF2 PLK4 NTRK1 IDH3A SLC17A6 CTNND2 SRI CCAR1 BCL6B ARHGAP22 SCLY WDR26
EEF1A1 PKLR PER2 GJB1 GTSE1 FOXP1 PKM LAMP2 PSMA1 NPR3 TOB1 SLC16A6 ECH1 ERN1 NCF2 SLIT1 U2SURP ITGB1 GRIN3B HTR1A HPDL ASIC1 G3BP1 FLRT2 RGS9
AQP2 CRYAA TENT5C NDUFS5 CLDN11 GRB7 ZMYND8 FBLN1 TFF3 PDK1 HSD11B2 BAG3 PSAT1 CD38 PTP4A1 MSH2 GPX2 SLC7A5 SFRP2 XPC MYH10 PGF HTR1D TUBB4B CLEC2D
FXYD1 LGR5 HMGN1 GNAT1 BCKDHA CNTN1 PTGES SULF2 CRABP2 DFFA BAG1 RPS6KA3 PLAGL1 BUB1B PIK3CA PLPP2 SLC31A2 DCBLD2 MYO5B

Gene list: Abdominal Pain
An unpleasant sensation characterized by physical discomfort (such as pricking, throbbing, or aching) and perceived to originate in the abdomen. (Human Phenotype Ontology, HP_0002027)
Link: http://ctdbase.org/detail.go?type=disease&acc=MESH:D015746
